Organism: Homo sapiens
Source: ChEA3, ENCODE ChIP-seq library
Content: genes bound by the factor in one ENCODE ChIP-seq experiment

Putative targets (1526):
AAAS AANAT AARS2 AASDH ABCA17P ABCF3 ABHD13 ABHD2 ABHD5 ABR ABT1 ACAD9 ACADVL ACBD3 ACBD5 ACKR3 ACLY ACOX3 ACSF3 ACTL6A ACTR6 ADAM22 ADCK5 ADH5 ADPRS
AEN AFF3 AFF4 AFTPH AGK AGL AKAP8L AKR1A1 AKR1B15 ALAS1 ALDH4A1 ALDOA ALG2 ALG8 ALKBH2 AMACR AMDHD2 ANAPC1 ANAPC16 ANGPTL6 ANKFY1 ANKRA2 ANKRD16 ANKS3 ANKZF1
ANLN ANXA4 AP2B1 AP2S1 AP4B1 AP5M1 APBB2 APBB3 API5 APOBEC3H APOO APTX AQR ARB2A ARF3 ARFIP1 ARFIP2 ARL6IP1 ARL6IP6 ARL8B ARMC1 ARPC1B ARSG ASH2L ASTE1
ATG16L1 ATG5 ATL3 ATP10D ATP2C1 ATP5F1B ATP5MF ATP5MF-PTCD1 ATP5MK ATP6V0D1 ATP6V1C1 ATP6V1E1 ATP6V1G1 ATR ATXN7L3B AURKAIP1 AVL9 B9D2 BAG4 BANK1 BBS1 BBX BCS1L BDNF-AS BECN1
BEND3 BFAR BLCAP BNIP1 BPGM BPNT1 BRD3OS BRD8 BRD9 BRF2 BRIP1 BRMS1 BRWD1 BTF3 BTG2 BUB1 BUB1B BUB3 BUD13 BYSL C1D C1QBP C1RL CALCOCO2 CALM1
CALM2 CALR CALU CAMLG CAPNS1 CAPRIN1 CASTOR3P CC2D1A CCAR1 CCAR2 CCDC137 CCDC150 CCDC159 CCDC191 CCDC34 CCDC47 CCDC57 CCDC6 CCDC7 CCDC77 CCDC83 CCDC86 CCDC88A CCDC88B CCDC97
CCM2 CCNB1IP1 CCNB2 CCNG1 CCNK CCR1 CCT3 CCT5 CCT6B CCT8 CCZ1 CCZ1B CD22 CD28 CD2AP CD320 CD55 CD63 CD68 CDC123 CDC20 CDC23 CDC26 CDC42 CDC6
CDCA5 CDCA7L CDCA8 CDK1 CDK10 CDK12 CDK5RAP1 CDKL3 CEBPZ CENPE CENPH CENPK CENPL CENPO CENPW CEP164 CEP55 CEP76 CEP85 CEP89 CETN4P CFAP36 CFAP43 CFAP53 CFAP57
CGGBP1 CGRRF1 CHAC2 CHD8 CHD9 CHMP1B CHUK CIAO1 CIAO3 CIAPIN1 CIB2 CIT CITED2 CKAP2L CKAP5 CLASRP CLCN7 CLDN1 CLEC17A CLEC2D CLEC7A CLNS1A CLTA CMC1 CMTR1
CNIH4 CNOT4 COA4 COG2 COG7 COIL COMMD1 COMMD2 COMMD4 COMMD6 COMMD9 COMTD1 COPB1 COPE COPG1 COPS2 COPS4 COPS7A COPS7B COQ10A COQ5 COQ9 CORO7 CORO7-PAM16 COX16
COX5A COX7A2L COX7C COX8A CPEB3 CPSF1 CRBN CREB3 CREBL2 CRLF2 CRLF3 CSKMT CSNK1G1 CSNK1G3 CSNK2A1 CSPP1 CSTF1 CSTF3 CTDSPL2 CTNNB1 CUEDC2 CUL4A CUTA CWC25 CWF19L1
CXCR3 CYB561D1 CYB5R5 CYP4V2 CYP51A1 CYRIB CYTH2 CYTOR DARS2 DBF4B DBT DCAF16 DCDC1 DCP1A DCP1B DCTN1 DCTN6 DDA1 DDHD1 DDX18 DDX19A DDX19B DDX23 DDX24 DDX47
DEK DELE1 DENND1B DENR DERL3 DET1 DFFA DGUOK DHDDS DHRS1 DHRS13 DHX35 DHX38 DHX40 DIAPH3 DIS3L2 DMAC2 DMAP1 DNAJC11 DNAJC14 DNAJC24 DNAJC4 DNAJC9 DNAL1 DNLZ
DNMT3A DNTTIP1 DNTTIP2 DOP1A DPH1 DPH6 DPH7 DPM3 DPP3 DR1 DRAM1 DRG1 DRG2 DROSHA DSTYK DTD1 DTL DTWD1 DUS1L DUS2 DYNLL1 DYNLT2B DZIP3 E2F2 E4F1
EAF1 EARS2 EBLN3P ECD ECI1 EDC3 EDC4 EEF1AKMT2 EFCAB6 EFCAB7 EFHC1 EFHD1 EID1 EIF1AD EIF1B EIF1B-AS1 EIF2B1 EIF2B3 EIF3A EIF3D EIF3G EIF3L EIF4E2 EIF5A EIF6
ELMOD2 ELOC ELOVL6 ELP4 EMC2 EMC6 EMC9 EMG1 EPM2AIP1 EPRS1 ERAP1 ERBIN ERI1 ERICH6 ERMP1 ESCO1 ESCO2 ESF1 ESPL1 ETF1 EXD3 EXOC2 EXOC5 EXOG EXOSC2
EXOSC6 EXT1 FAM110A FAM111A FAM120B FAM131A FAM149B1 FAM204A FAM27B FAM43A FAM86HP FAM8A1 FANCC FANCD2 FANCM FARSB FASN FASTK FASTKD4 FBXO28 FBXO34 FBXO43 FBXO46 FBXW2 FBXW5
FDX2 FEM1B FEN1 FGF14-IT1 FH FIBP FIGNL1 FIP1L1 FKBP1A FKBP1A-SDCBP2 FLVCR1-DT FNIP1 FOSL2 FOXN3 FOXRED2 FRA10AC1 FSCN1 FSIP1 FTO FUCA1 FUS G2E3 GAK GALK2 GAS5
GATB GATC GBF1 GCC2 GDPD1 GEM GEMIN5 GEN1 GFM1 GGACT GHRL GINS1 GINS3 GLCCI1 GLIPR1 GLO1 GLS GLYCTK GMFB GMPPB GNB1L GNPAT GNPDA2 GNPTG GOPC
GOSR1 GOT1 GOT2 GPAM GPATCH2 GPATCH3 GPATCH4 GPKOW GPR107 GPR132 GPR160 GPSM2 GPX1 GRAMD1C GRIPAP1 GRPEL2 GRWD1 GTF2F1 GTF2H2 GTF2H2C GTF3C5 GTPBP10 GTPBP4 GTSE1 GUF1
GUSBP1 GUSBP4 GXYLT1 H2AC7 H2AJ H2AX H2AZ1 H2BC11 H2BC8 H3C4 HADH HAGH HARS1 HARS2 HAT1 HAUS2 HAUS4 HAUS5 HAUS6 HDHD2 HEATR1 HELQ HEMK2 HERPUD1 HERPUD2
HIC1 HIF1A HIF1AN HIPK1 HJURP HLA-DQA1 HLTF HMG20A HMGB1 HMGCS1 HMGN3 HNRNPA1L2 HNRNPC HNRNPM HPDL HS1BP3 HSCB HSPA14 HSPA2 HSPE1 HSPE1-MOB4 HUS1 IARS1 IBA57 IBTK
ICAM4 ICE2 IDH3B IDI1 IER3IP1 IFRD2 IFT20 IFT38 IFT46 IFT56 IGHMBP2 IKZF3 IL12A INCENP ING3 ING4 INO80B INO80B-WBP1 INPP5D INTS1 INTS10 INTS12 INTS5 IP6K2 IPO11
IPO7 IPPK IQCE IQGAP3 IRAG1-AS1 IRAG2 IRF3 ITFG2 ITGAL ITGB1BP1 ITGB3BP JADE1 JMJD8 JPX JUN KANSL2 KANSL3 KAT5 KAT7 KBTBD4 KBTBD6 KCTD18 KCTD20 KCTD21 KCTD5
KDELR2 KDM5A KDM8 KHDC1 KHDC4 KHNYN KIAA0825 KIAA1143 KIF11 KIF14 KIF15 KIF18B KIF20A KIF20B KIF23 KIF4A KIF5B KIFBP KLF10 KLF12 KLHL28 KLHL6 KLHL7 KPNA6 KRAS
KRR1 KSR1 LAMTOR3 LCA5 LCK LCLAT1 LDHA LEMD2 LEO1 LIAS LIG4 LIN7C LINC00240 LINC00471 LLPH LMBRD2 LONP2 LRCH4 LRRC49 LRRC59 LRWD1 LSM11 LSM3 LSM6 LSP1
LTN1 LUC7L3 LXN LY9 LYPLAL1 LZTFL1 M6PR MAD2L1 MAGOHB MAP3K7 MAP3K8 MAP4 MAP4K5 MAPK14 MAPKAP1 MARCHF5 MARCHF8 MBD2 MBTPS1 MBTPS2 MCAT MCM2 MCM8 MCPH1 MDN1
MED1 MED11 MED15 MED18 MED23 MED28 MED30 MED4 MED8 MED9 MEF2A MELTF METAP2 METTL18 METTL2A METTL3 METTL4 METTL5 METTL6 MFAP1 MFN1 MGST3 MICOS10 MIEN1 MIGA1
MIPEP MIR1538 MIR181A2HG MIR3124 MIR3175 MIR3610 MIR4453 MIR4674 MIS18A MIS18BP1 MITD1 MLH1 MMACHC MMS22L MMUT MNAT1 MND1 MNS1 MOB1B MOB3A MOB3B MOGS MON1B MON2 MORN1
MOSPD3 MPHOSPH8 MPZL3 MRM2 MRPL10 MRPL21 MRPL28 MRPL30 MRPL35 MRPL36 MRPL37 MRPL38 MRPL39 MRPL44 MRPL45 MRPL47 MRPL55 MRPL58 MRPS11 MRPS12 MRPS16 MRPS17 MRPS2 MRPS21 MRPS24
MRPS25 MRPS27 MRPS33 MRPS35 MRTFA MTAP MTERF1 MTF2 MTG1 MTIF2 MX2 MYO18A MZT2B N4BP2 N4BP2L1 NADK2 NAE1 NAGK NARF NARS1 NAT14 NCAPG NCAPG2 NCAPH2 NCDN
NCF1B NCOA3 NDC80 NDST2 NDUFA1 NDUFA10 NDUFA6 NDUFA9 NDUFAB1 NDUFAF1 NDUFB6 NDUFB7 NDUFS3 NDUFV1 NDUFV2 NECAP2 NEK10 NEK11 NEK2 NEMF NEMP1 NEU1 NEURL2 NFAT5 NFKB1
NFS1 NGRN NHLRC2 NIBAN3 NIPSNAP3B NKAP NLRX1 NMT1 NMUR1 NOC4L NOL10 NOL11 NOL12 NOL7 NOL8 NOL9 NOM1 NOP10 NOP58 NOSIP NOTCH2 NPLOC4 NQO1 NR1H2 NSL1
NSUN3 NSUN5 NSUN5P1 NSUN5P2 NSUN6 NT5E NUBP1 NUBPL NUDT1 NUDT18 NUF2 NUFIP1 NUMA1 NUP43 NUP58 NUP93 NVL NXF1 OAZ1 OGA OGG1 OMA1 OPA1 ORC2 ORC3
ORMDL3 OS9 OSBP OSBPL11 OSBPL8 OSCP1 OSGEP OSTC OTUD4 OTUD6B OTUD7B P2RY11 PABIR2 PABPC4 PACRGL PAK4 PAN2 PANX1 PBK PCCA PCID2 PCLAF PCNA PCNP PDCD6IP
PDCL PDRG1 PDS5A PDSS2 PEX12 PEX19 PFDN4 PFKM PGAP2 PGBD4 PGM2 PHAX PHB2 PHLDA1 PI4KB PIGL PIGM PIH1D2 PIK3R3 PIM2 PIP4K2B PITHD1 PKIA PKIG PKN3
PLD6 PLEKHM3 PLPP6 PMM2 PMS2 PNRC1 POC1A POFUT3 POLD3 POLD4 POLDIP2 POLE POLE3 POLL POLR1F POLR1H POLR2C POLR2J POLR2J3 POLR2J4 POLR2M POLR3B POM121C POMT1 POP4
POP5 POR PPCS PPIB PPIH PPIP5K1 PPM1K PPME1 PPP1CC PPP1R15B PPP1R3E PPP1R7 PPP1R8 PPP2CB PPP2R3B PPP2R3C PPP6C PRCC PRDX2 PRKAB2 PRKCSH PRKRIP1 PRMT3 PRMT7 PRMT9
PRORSD1P PRPF18 PRPF19 PRPF38A PRPF38B PRPF4 PRPF40B PRPSAP1 PRSS21 PSEN1 PSMA3 PSMA3-AS1 PSMB4 PSMB6 PSMB7 PSMD13 PSMD5 PSMD6 PSMD9 PSMG3 PSMG3-AS1 PTCD1 PTCD2 PTDSS2 PTK2B
PTPN23 PTRH2 PTTG1 PUF60 PXMP4 R3HCC1 RAB14 RAB1A RAB3GAP2 RAB5B RAB8A RABGGTB RABL2B RABL3 RAD18 RAD21 RAD23B RAD51AP1 RAD51C RAD51D RAD54L RARS2 RBKS RBM14 RBM14-RBM4
RBM26-AS1 RBM28 RBM34 RBM4 RBM45 RBM48 RBM8A RDM1 REC8 RELT REPS1 RETSAT REXO4 RFC1 RFC3 RFC5 RFWD3 RFX2 RFXANK RGPD8 RGS1 RGS14 RGS9 RHEBL1 RHOC
RHOT2 RLIM RNF113A RNF141 RNF167 RNF216 RNF216P1 RNF25 RNF26 RNFT2 RNU11 RNU4ATAC ROMO1 RPA2 RPF1 RPGR RPGRIP1L RPIA RPL10A RPL13 RPL14 RPL19 RPL22 RPL22L1 RPL24
RPL26 RPL26L1 RPL27 RPL28 RPL31 RPL32 RPL38 RPL7 RPL7L1 RPL9 RPLP0 RPLP1 RPN1 RPP40 RPPH1 RPS11 RPS15 RPS15A RPS16 RPS17 RPS19 RPS2 RPS21 RPS23 RPS26
RPS27 RPS29 RPS3 RPS6 RPS9 RPUSD2 RPUSD4 RRM1 RRN3 RRP1 RRP15 RRS1 RSBN1 RSL24D1 RSPH14 RSRC1 RUFY4 RWDD3 SAAL1 SAC3D1 SACK1D SAFB2 SAR1B SARNP SASS6
SCARNA2 SCFD2 SCRN2 SDAD1 SDC1 SDHAF1 SDHAP3 SDHC SDR39U1 SEC13 SEC22B SEC23B SEC23IP SECISBP2 SECISBP2L SEMA6A SENP1 SENP7 SEPTIN7P2 SETDB1 SF3B1 SFT2D3 SGCE SGO1 SGO2
SH3GLB1 SHCBP1 SHKBP1 SIDT1 SIGMAR1 SIRAL1 SIRT2 SIRT4 SIRT6 SIVA1 SKA1 SKA3 SKIC3 SLAMF7 SLC16A1 SLC25A16 SLC25A36 SLC25A44 SLC25A46 SLC2A5 SLC30A6 SLC30A9 SLC33A1 SLC35E2A SLC36A1
SLC39A11 SLC46A3 SLC4A2 SLC60A2 SLC75A1 SLC7A6OS SLF1 SLIRP SLTM SLU7 SMAP1 SMG5 SMG8 SMU1 SNAPC2 SNF8 SNHG11 SNHG15 SNHG7 SNIP1 SNORA57 SNRNP27 SNRNP40 SNRPD1 SNRPF
SNU13 SNX11 SNX13 SOCS4 SOX4 SP140L SP2 SPAG16 SPATA24 SPC25 SPCS1 SPCS2 SPG21 SPHK2 SPIB SPRYD3 SPRYD4 SPTLC1 SREK1IP1 SRF SRGN SRP19 SRPRA SRSF1 SRSF9
SSBP2 SSR3 SSX2IP STAG3L1 STAG3L3 STAT2 STIL STK11IP STK36 STK4 STOML1 STOML2 STRAP STX18 STX18-AS1 STYK1 STYXL1 SUMF1 SUMO1 SUMO2 SUPT5H SURF6 SYCE2 SYCE3 SYS1
SYS1-DBNDD2 TAB1 TACO1 TADA1 TAF11 TAF13 TAF1C TAF2 TAMM41 TANK TARDBP TATDN3 TBC1D10C TBC1D13 TBC1D14 TBC1D15 TBC1D19 TBC1D31 TBCD TCEA1 TCERG1 TCTA TCTN3 TDP2 TDRKH
TEFM TERF1 TFIP11 THAP1 THAP7-AS1 THAP9 THOC1 THOC2 THSD1P1 THUMPD1 THUMPD3 TICAM1 TIGD1 TIMCC TIMM10B TIMM17A TIMM9 TIMMDC1 TINF2 TK1 TLE3 TLN1 TLNRD1 TM2D3 TM9SF4
TMC6 TMED2 TMEM101 TMEM106B TMEM106C TMEM126A TMEM129 TMEM138 TMEM160 TMEM167A TMEM170A TMEM175 TMEM184C TMEM186 TMEM198B TMEM208 TMEM209 TMEM222 TMEM231 TMEM277P TMEM41A TMEM41B TMEM62 TMEM79 TMX3
TNFAIP1 TNFRSF21 TNFRSF8 TNFSF14 TNFSF9 TOB2 TOMM22 TOMM6 TOMM70 TOP2A TOP3B TOX4 TPGS2 TPRKB TPST1 TRAFD1 TRAIP TRAPPC12 TRAPPC5 TRIAP1 TRIM59 TRIP11 TRIP13 TRIP4 TRMT1
TRMT11 TRMT2A TRMT6 TRMT61B TRPC4AP TSC1 TSC22D4 TSFM TSLIG3B TSLIG3C TSN TSPYL4 TTC14 TTC23L TTC31 TTC33 TTC4 TTC5 TTF1 TTK TUBA1C TUBGCP3 TUFM TVP23B TXLNA
TXNRD1 TYSND1 U2AF1 U2SURP UBA2 UBA52 UBA6 UBB UBE2A UBE2C UBE2E1 UBE2F UBE2F-SCLY UBE2H UBE2I UBE2L3 UBE2L6 UBE2T UBE2W UBE3D UBE4A UBL5 UBR2 UBXN1 UBXN2B
UBXN4 UBXN8 UFL1 UGGT1 UIMC1 ULK4 UMPS UNC45A UNC50 UROD USF1 USO1 USP16 USP30 USP39 UTP25 UTP6 VAMP1 VAMP4 VASP VCF1 VCPKMT VIRMA VKORC1 VMA12
VMP1 VPS25 VPS28 VPS29 VPS33B VPS36 VPS37B VPS37D VPS4A VPS4B VPS50 VPS53 VPS72 VRK1 VTI1A VTRNA1-2 WAPL WASH5P WASH7P WASHC2A WASHC2C WASHC2EP WDHD1 WDPCP WDR19
WDR24 WDR27 WDR31 WDR4 WDR48 WDR53 WDR5B WDR6 WFDC3 XPC XRCC2 XRCC3 XRCC5 XRRA1 YBEY YDJC YIPF2 ZBBX ZBTB26 ZBTB3 ZBTB32 ZBTB33 ZBTB40 ZC3H10 ZC3H11A
ZC3H18 ZC3H3 ZC3HC1 ZCCHC4 ZCCHC9 ZFAND4 ZFAT ZFP1 ZKSCAN3 ZMAT2 ZNF121 ZNF132 ZNF136 ZNF142 ZNF143 ZNF148 ZNF16 ZNF174 ZNF180 ZNF22 ZNF23 ZNF251 ZNF252P ZNF26 ZNF268
ZNF271P ZNF282 ZNF292 ZNF3 ZNF33B ZNF346 ZNF35 ZNF367 ZNF394 ZNF397 ZNF398 ZNF408 ZNF410 ZNF417 ZNF425 ZNF461 ZNF500 ZNF517 ZNF519 ZNF564 ZNF573 ZNF587 ZNF593 ZNF594 ZNF614
ZNF621 ZNF622 ZNF627 ZNF638 ZNF644 ZNF653 ZNF655 ZNF671 ZNF696 ZNF724 ZNF767P ZNF770 ZNF774 ZNF785 ZNF789 ZNF830 ZNF837 ZNF84 ZNF846 ZNG1A ZNHIT2 ZSCAN12 ZSCAN21 ZSCAN22 ZSCAN30
ZSCAN9

Experiment (factor, cell type, genome): FOXM1 GM12878 HG19
